Organism: Homo sapiens
Source: DGIdb

Targets (22):
- GABRA2 (gamma-aminobutyric acid type A receptor subunit alpha2): positive modulator; ChEMBL, TEND, TdgClinicalTrial
- GABRG2 (gamma-aminobutyric acid type A receptor subunit gamma2): positive modulator; ChEMBL, TEND, TdgClinicalTrial
- GABRA4 (gamma-aminobutyric acid type A receptor subunit alpha4): positive modulator; ChEMBL, TEND, TdgClinicalTrial
- GABRG1 (gamma-aminobutyric acid type A receptor subunit gamma1): positive modulator; ChEMBL, TEND, TdgClinicalTrial
- GABRA3 (gamma-aminobutyric acid type A receptor subunit alpha3): positive modulator; ChEMBL, TEND, TdgClinicalTrial
- GABRR3 (gamma-aminobutyric acid type A receptor subunit rho3): TEND, TdgClinicalTrial
- GABRA6 (gamma-aminobutyric acid type A receptor subunit alpha6): positive modulator; ChEMBL, TEND, TdgClinicalTrial
- GABRR2 (gamma-aminobutyric acid type A receptor subunit rho2): TEND, TdgClinicalTrial
- GABRE (gamma-aminobutyric acid type A receptor subunit epsilon): positive modulator; ChEMBL, TEND, TdgClinicalTrial
- GABRP (gamma-aminobutyric acid type A receptor subunit pi): positive modulator; ChEMBL, TEND, TdgClinicalTrial
- GABRB3 (gamma-aminobutyric acid type A receptor subunit beta3): positive modulator; ChEMBL, TEND, TdgClinicalTrial
- SCN1A (sodium voltage-gated channel alpha subunit 1): PharmGKB
- GABRA5 (gamma-aminobutyric acid type A receptor subunit alpha5): positive modulator; ChEMBL, TEND, TdgClinicalTrial
- GABRQ (gamma-aminobutyric acid type A receptor subunit theta): positive modulator; ChEMBL, TEND, TdgClinicalTrial
- GABRD (gamma-aminobutyric acid type A receptor subunit delta): positive modulator; ChEMBL, TEND, TdgClinicalTrial
- GABRA1 (gamma-aminobutyric acid type A receptor subunit alpha1): positive modulator; ChEMBL, TEND, TdgClinicalTrial
- GABRR1 (gamma-aminobutyric acid type A receptor subunit rho1): TEND, TdgClinicalTrial
- CYP2C19 (cytochrome P450 family 2 subfamily C member 19): FDA
- GABRB2 (gamma-aminobutyric acid type A receptor subunit beta2): positive modulator; ChEMBL, TEND, TdgClinicalTrial
- GABRG3 (gamma-aminobutyric acid type A receptor subunit gamma3): positive modulator; ChEMBL, TEND, TdgClinicalTrial
- POR (cytochrome p450 oxidoreductase): PharmGKB
- GABRB1 (gamma-aminobutyric acid type A receptor subunit beta1): positive modulator; ChEMBL, TEND, TdgClinicalTrial

Compound: CLOBAZAM
